CCR2 chemokine receptor binding
Sus scrofa, Gene Ontology annotations

Binding to a CCR2 chemokine receptor.

Identifier: GO:0031727
Synonyms: monocyte chemoattractant protein 1 receptor binding
Parent terms: is a CCR chemokine receptor binding
Aspect: molecular function
Evidence codes: IEA electronic annotation

Genes annotated directly (2):
- CCR2 (C-C motif chemokine receptor 2): enables, IEA
- MSMP (microseminoprotein, prostate associated): enables, IEA
